Organism: Homo sapiens
Source: Gene2Phenotype (EMBL-EBI) (part 5 of 12)

Genes, continued:
- GAS2L2: GAS2L2-related impaired cilia orientation and mucociliary clearance (strong, biallelic autosomal, loss of function) PMID:30665704
- GATA2: GATA2-related Emberger syndrome (definitive, monoallelic autosomal, loss of function) PMID:20803646
- GATA3: GATA3-related hypoparathyroidism, sensorineural deafness, and renal disease (definitive, monoallelic autosomal, loss of function) PMID:10935639
- GATA4: GATA4-related atrial septal defect (definitive, monoallelic autosomal, loss of function) PMID:12845333
- GATA6: GATA6-related atrioventricular septal defect (definitive, monoallelic autosomal, undetermined) PMID:20581743; GATA6-related pancreatic agenesis, diaphragmatic hernia, and congenital heart defects (definitive, monoallelic autosomal, loss of function) PMID:22158542; GATA6-related atrial septal defect (definitive, monoallelic autosomal, undetermined) PMID:20631719
- GATAD2B (GATA zinc finger domain containing 2B): GATAD2B-related nonspecific severe intellectual disability (definitive, monoallelic autosomal, loss of function) PMID:23644463
- GATM: GATM-related arginine:glycine amidinotransferase deficiency (definitive, biallelic autosomal, loss of function) PMID:10762163
- GBA1: GBA1-related Gaucher disease perinatal lethal (definitive, biallelic autosomal, loss of function) PMID:10352942
- GBA2: GBA2-related cerebellar ataxia with spasticity (definitive, biallelic autosomal, loss of function) PMID:23332917
- GBE1: GBE1-related glycogen storage disease IV (definitive, biallelic autosomal, loss of function) PMID:27546458
- GCDH: GCDH-related glutaricacidemia (definitive, biallelic autosomal, loss of function) PMID:10699052
- GCH1: GCH1-related GTP cyclohydrolase 1 deficiency (definitive, biallelic autosomal, undetermined) PMID:10987649; GCH1-related dystonia (definitive, monoallelic autosomal, undetermined) PMID:10078749
- GCSH: GCSH-related glycine encephalopathy (strong, biallelic autosomal, loss of function) PMID:36190515
- GDF1: GDF1-related congenital heart defects, multiple types (definitive, biallelic autosomal, loss of function) PMID:17924340
- GDF11: GDF11-related vertebral hypersegmentation, orofacial anomalies and neurodevelopmental disorder (strong, monoallelic autosomal, undetermined) PMID:31215115
- GDF3: GDF3-related multiple malformations (limited, monoallelic autosomal, undetermined) PMID:19864492
- GDF5: GDF5-related acromesomelic chondrodysplasia, Grebe type (definitive, biallelic autosomal, loss of function) PMID:12121354; GDF5-related symphalangism spectrum disorder (definitive, monoallelic autosomal, loss of function) PMID:10080184
- GDF6: GDF6-related oculo-skeletal syndrome (definitive, monoallelic autosomal, undetermined) PMID:18425797
- GDI1 (GDP dissociation inhibitor 1): GDI1-related intellectual developmental disorder (limited, monoallelic X hemizygous, loss of function) PMID:21736009
- GEMIN4: GEMIN4-related neurodevelopmental disorder with microcephaly, cataracts, and renal abnormalities (strong, biallelic autosomal, undetermined) PMID:25558065
- GEMIN5: GEMIN5-related neurodevelopmental disorder with cerebellar atrophy and motor dysfunction (strong, biallelic autosomal, loss of function) PMID:33963192
- GFAP: GFAP-related Alexander disease (definitive, monoallelic autosomal, dominant negative) PMID:11138011
- GFER: GFER-related mitochondrial progressive myopathy with congenital cataract, hearing loss and developmental delay (moderate, biallelic autosomal, loss of function) PMID:19409522
- GFM1: GFM1-related combined oxidative phosphorylation deficiency (definitive, biallelic autosomal, loss of function) PMID:17160893
- GHR: GHR-related pituitary dwarfism II (definitive, biallelic autosomal, loss of function) PMID:11468686
- GIGYF1: GIGYF1-related developmental disorder (limited, monoallelic autosomal, loss of function) PMID:31439631
- GJA1: GJA1-related oculodentodigital dysplasia (biallelic) (definitive, biallelic autosomal, loss of function) PMID:12457340; GJA1-related oculodentodigital dysplasia (monoallelic) (definitive, monoallelic autosomal, dominant negative) PMID:12457340
- GJA3 (gap junction protein alpha 3): GJA3-related cataract (definitive, monoallelic autosomal, undetermined) PMID:10205266
- GJA8: GJA8-related cataract (definitive, monoallelic autosomal, undetermined) PMID:10480374
- GJB3: GJB3-related erythrokeratodermia variabilis et progressiva (strong, monoallelic autosomal, undetermined) PMID:10594760; GJB3-related deafness (monoallelic) (moderate, monoallelic autosomal, loss of function) PMID:29106878; GJB3-related deafness (biallelic) (moderate, biallelic autosomal, loss of function)
- GJC2: GJC2-related lymphatic malformation (moderate, monoallelic autosomal, undetermined) PMID:20537300; GJC2-related leukodystrophy, hypomyelinating (definitive, biallelic autosomal, undetermined) PMID:15192806
- GK: GK-related glycerol kinase deficiency (definitive, monoallelic X hemizygous, loss of function) PMID:10736265
- GLB1: GLB1-related GM1-gangliosidosis, type 3 (definitive, biallelic autosomal, loss of function) PMID:10737981
- GLDC: GLDC-related glycine encephalopathy (definitive, biallelic autosomal, loss of function) PMID:10798358
- GLDN: GLDN-related lethal arthroogryposis (strong, biallelic autosomal, loss of function) PMID:27616481
- GLE1: GLE1-related arthrogryposis, lethal, with anterior horn cell disease (definitive, biallelic autosomal, undetermined) PMID:18204449
- GLI2: GLI2-related holoprosencephaly (definitive, monoallelic autosomal, loss of function) PMID:14581620
- GLI3: GLI3-related Greig cephalopolysyndactyly syndrome (definitive, monoallelic autosomal, loss of function) PMID:12794692; GLI3-related Pallister-Hall syndrome (definitive, monoallelic autosomal, dominant negative) PMID:10441570
- GLIS2: GLIS2-related nephronophthisis (strong, biallelic autosomal, loss of function) PMID:17618285
- GLIS3 (GLIS family zinc finger 3): GLIS3-related diabetes mellitus neonatal with congenital hypothyroidism (definitive, biallelic autosomal, loss of function) PMID:12966531
- GLMN: GLMN-related glomuvenous malformations (definitive, monoallelic autosomal, loss of function) PMID:11175297
- GLRA1: GLRA1-related hyperexplexia (definitive, monoallelic autosomal, undetermined) PMID:14580232; GLRA1-related hyperexplexia (definitive, biallelic autosomal, loss of function) PMID:10514101
- GLRB: GLRB-related hyperexplexia (limited, monoallelic autosomal, undetermined) PMID:23184146; GLRB-related hyperexplexia (definitive, biallelic autosomal, loss of function) PMID:11929858
- GLUD1 (glutamate dehydrogenase 1): GLUD1-related hyperinsulinism-hyperammonemia syndrome (definitive, monoallelic autosomal, gain of function) PMID:10636977
- GLUL (glutamate-ammonia ligase): GLUL-related congenital systemic glutamine deficiency (definitive, biallelic autosomal, undetermined) PMID:16267323
- GM2A: GM2A-related GM2-gangliosidosis, type AB (definitive, biallelic autosomal, loss of function) PMID:10364519
- GMNN: GMNN-related primordial dwarfism associated with Meier-Gorlin syndrome (strong, monoallelic autosomal, gain of function) PMID:26637980
- GMPPA: GMPPA-related alacrima, achalasia and intellectual disability (definitive, biallelic autosomal, loss of function) PMID:24035193
- GMPPB: GMPPB-related muscular dystrophy-dystroglycanopathy (definitive, biallelic autosomal, undetermined) PMID:23768512
- GNA11: GNA11-related congenital hemangioma (strong, monoallelic autosomal, gain of function) PMID:27058448
- GNA14: GNA14-related congenital vascular tumours (strong, monoallelic autosomal, gain of function) PMID:27476652
- GNAI1: GNAI1-related neurodevelopmental disorder with hypotonia, impaired speech, and behavioural abnormalities (moderate, monoallelic autosomal, undetermined) PMID:33473207
- GNAI3: GNAI3-related auriculocondylar syndrome (definitive, monoallelic autosomal, undetermined) PMID:11102934
- GNAO1: GNAO1-related epileptic encephalopathy (definitive, monoallelic autosomal, loss of function) PMID:23993195
- GNAQ: GNAQ-related congenital hemangioma (strong, monoallelic autosomal, gain of function) PMID:27058448
- GNAS: GNAS-related pseudohypoparathyroidism (definitive, monoallelic autosomal, loss of function) PMID:10487696; GNAS-related McCune-Albright syndrome (definitive, monoallelic autosomal, gain of function) PMID:15126527
- GNB1: GNB1-related severe neurodevelopmental disability, hypotonia, and seizures (definitive, monoallelic autosomal, gain of function) PMID:27108799
- GNB2: GNB2-related developmental disorder (definitive, monoallelic autosomal, undetermined) PMID:28219978
- GNB3: GNB3-related congenital stationary night blindness (limited, biallelic autosomal, loss of function) PMID:27063057
- GNB5: GNB5-related sinus bradycardia and cognitive disability (strong, biallelic autosomal, loss of function) PMID:27523599
- GNE: GNE-related sialuria (limited, monoallelic autosomal, undetermined) PMID:10330343
- GNPAT: GNPAT-related rhizomelic chondrodysplasia punctata (definitive, biallelic autosomal, loss of function) PMID:1405476
- GNPTAB: GNPTAB-related mucolipidosis type III complementation group A (definitive, biallelic autosomal, loss of function) PMID:15633164
- GNPTG: GNPTG-related mucolipidosis type III complementation group C (definitive, biallelic autosomal, loss of function) PMID:10712439
- GNS: GNS-related mucopolysaccharidosis (definitive, biallelic autosomal, loss of function) PMID:12624138
- GOLGA2: GOLGA2-related myopathy, seizures and microcephaly (strong, biallelic autosomal, undetermined) PMID:26742501
- GON4L: GON4L-related intellectual developmental disorder (limited, biallelic autosomal, loss of function) PMID:21937992
- GORAB: GORAB-related geroderma osteodysplasticum (definitive, biallelic autosomal, loss of function) PMID:18997784
- GOT2: GOT2-related malate-aspartate shuttle-related encephalopathy (strong, biallelic autosomal, undetermined) PMID:31422819
- GPAA1: GPAA1-related developmental delay, epilepsy, cerebellar atrophy, and osteopenia (strong, biallelic autosomal, loss of function) PMID:29100095
- GPC3: GPC3-related Simpson-Golabi-Behmel syndrome (definitive, monoallelic X hemizygous, loss of function) PMID:10814714
- GPC4: GPC4-related Keipert syndrome (definitive, monoallelic X hemizygous, loss of function) PMID:30982611
- GPC6: GPC6-related omodysplasia (strong, biallelic autosomal, loss of function) PMID:19481194
- GPHN: GPHN-related molybdenum cofactor deficiency with epileptic encephalopathy and cranial MRI anomalies (moderate, biallelic autosomal, loss of function) PMID:11095995
- GPSM2 (G protein signaling modulator 2): GPSM2-related sensorineural hearing loss with corpus callosum hypoplasia, gray matter heterotopia and arachnoid cysts (definitive, biallelic autosomal, loss of function) PMID:20602914
- GPX4: GPX4-related spondylometaphyseal dysplasia, Sedaghatian type (strong, biallelic autosomal, loss of function) PMID:24706940
- GREB1L: GREB1L-related renal hypodysplasia/aplasia (definitive, monoallelic autosomal, loss of function) PMID:29100090
- GRHL2: GRHL2-related ectodermal dysplasia and short stature syndrome (strong, biallelic autosomal, undetermined) PMID:25152456
- GRHL3: GRHL3-related Van der Woude syndrome (definitive, monoallelic autosomal, loss of function) PMID:24360809
- GRIA1: GRIA1-related neurodevelopmental disorder (moderate, monoallelic autosomal, undetermined) PMID:23033978
- GRIA2 (glutamate ionotropic receptor AMPA type subunit 2): GRIA2-related developmental disorder (strong, monoallelic autosomal, loss of function) PMID:31300657
- GRIA3: GRIA3-related intellectual developmental disorder (definitive, monoallelic X hemizygous, loss of function) PMID:17989220
- GRIA4 (glutamate ionotropic receptor AMPA type subunit 4): GRIA4-related neurodevelopmental disorder with or without seizures and gait abnormalities (limited, monoallelic autosomal, undetermined) PMID:29220673
- GRID2 (glutamate ionotropic receptor delta type subunit 2): GRID2-related cerebellar ataxia (biallelic) (strong, biallelic autosomal, loss of function) PMID:23611888; GRID2-related cerebellar ataxia (monoallelic) (strong, monoallelic autosomal, undetermined) PMID:25841024
- GRIK2 (glutamate ionotropic receptor kainate type subunit 2): GRIK2-related intellectual developmental disorder (definitive, biallelic autosomal, loss of function) PMID:17847003; GRIK2-related intellectual disability and hypomyelination (strong, monoallelic autosomal, undetermined) PMID:34375587
- GRIN1: GRIN1-related epileptic encephalopathy (definitive, monoallelic autosomal, undetermined) PMID:23934111; GRIN1-related neurodevelopmental disorder with or without hyperkinetic movements and seizures (definitive, biallelic autosomal, loss of function) PMID:26350515
- GRIN2A: GRIN2A-related epilepsy, focal, with speech disorder, and with or without intellectual developmental disorder (definitive, monoallelic autosomal, loss of function) PMID:20890276; GRIN2A-related neurodevelopmental disorder (limited, biallelic autosomal, undetermined) PMID:35983985
- GRIN2B: GRIN2B-related intellectual developmental disorder (definitive, monoallelic autosomal, loss of function) PMID:20890276; GRIN2B-related epileptic encelopathy (definitive, monoallelic autosomal, undetermined) PMID:23934111
- GRIN2D: GRIN2D-related severe epileptic encephalopathy treatable with NMDA receptor channel blockers (strong, monoallelic autosomal, gain of function) PMID:27616483
- GRM1 (glutamate metabotropic receptor 1): GRM1-related congenital cerebellar ataxia (strong, biallelic autosomal, loss of function) PMID:22901947
- GRM6: GRM6-related congenital stationary night blindness (definitive, biallelic autosomal, loss of function) PMID:15781871
- GRM7: GRM7-related neurodevelopmental disorder (strong, biallelic autosomal, undetermined) PMID:27435318
- GSC: GSC-related short stature, auditory canal atresia, mandibular hypoplasia, and skeletal abnormalities (SAMS) (moderate, biallelic autosomal, loss of function) PMID:24290375
- GSPT2 (G1 to S phase transition 2): GSPT2-related intellectual disability (limited, monoallelic X hemizygous, loss of function) PMID:28414775
- GTF2E2: GTF2E2-related DNA repair-proficient trichothiodystrophy (strong, biallelic autosomal, undetermined) PMID:26996949
- GTF2H5: GTF2H5-related trichothiodystrophy photosensitive (definitive, biallelic autosomal, loss of function) PMID:15220921
- GTF2IRD1: GTF2IRD1-related neurodevelopmental disorder (limited, biallelic autosomal, undetermined) PMID:36308390
- GTF3C3: GTF3C3-related neurodevelopmental disorder with hypoplasia of corpus callosum and/or cerebellar atrophy (moderate, biallelic autosomal, loss of function) PMID:39636576
- GTF3C5: GTF3C5-related neurodevelopmental disorder with growth restriction, skeletal anomalies, cerebellar hypoplasia and hearing loss (moderate, biallelic autosomal, loss of function) PMID:38520561
- GTPBP1 (GTP binding protein 1): GTPBP1-related neurodevelopmental disorder with severe-profound intellectual disability, spasticity and ectodermal features (moderate, biallelic autosomal, loss of function) PMID:38118446
- GTPBP2: GTPBP2-related Jaberi-Elahi syndrome (definitive, biallelic autosomal, loss of function) PMID:26675814
- GTPBP3: GTPBP3-related mitochondrial translation defect associated with hypertrophic cardiomyopathy, lactic acidosis, and encephalopathy (definitive, biallelic autosomal, loss of function) PMID:25434004
- GUCY2C (guanylate cyclase 2C): GUCY2C-related meconium ileus (definitive, biallelic autosomal, loss of function) PMID:22521417; GUCY2C-related familial diarrhea (definitive, monoallelic autosomal, gain of function) PMID:22436048
- GUSB: GUSB-related mucopolysaccharidosis (definitive, biallelic autosomal, loss of function) PMID:12522561
- GZF1 (GDNF inducible zinc finger protein 1): GZF1-related joint laxity, short stature, and myopia (strong, biallelic autosomal, loss of function) PMID:28475863
- H1-4 (H1.4 linker histone, cluster member): H1-4-related Rahman syndrome (strong, monoallelic autosomal, loss of function) PMID:28475857
- H2AC6: H2AC6-related developmental disorder (limited, monoallelic autosomal, loss of function)
- H3-3A: H3-3A-related Bryant-Li-Bhoj neurodevelopmental syndrome (strong, monoallelic autosomal, undetermined) PMID:31942419
- H3-3B: H3-3B-related neurodevelopmental disorder (moderate, monoallelic autosomal, undetermined) PMID:33268356
- H3-4: H3-4-related intellectual developmental disorder (limited, biallelic autosomal, undetermined) PMID:21937992
- H4C11: H4C11-related intellectual disability with facial dysmorphism (moderate, monoallelic autosomal, undetermined) PMID:31804630
- H4C2 (H4 clustered histone 2): H4C2-related intellectual developmental disorder (limited, biallelic autosomal, loss of function) PMID:21937992
- H4C3: H4C3-related Tessadori-Bicknell-van Haaften neurodevelopmental syndrome (strong, monoallelic autosomal, undetermined) PMID:28920961
- HAAO: HAAO-related NAD deficiency disorder (moderate, biallelic autosomal, undetermined) PMID:28792876
- HACD1: HACD1-related congenital myopathy (definitive, biallelic autosomal, loss of function) PMID:23933735
- HACE1: HACE1-related disorder (definitive, biallelic autosomal, loss of function) PMID:26424145
- HADH: HADH-related 3-hydroxyacyl-CoA dehydrogenase deficiency (definitive, biallelic autosomal, loss of function) PMID:21347589
- HADHA: HADHA-related long chain 3-hydroxyacyl-CoA dehydrogenase deficiency (definitive, biallelic autosomal, loss of function) PMID:7811722
- HARS1: HARS1-related Usher syndrome (limited, biallelic autosomal, undetermined) PMID:22279524
- HAX1: HAX1-related neutropenia, severe congenital (definitive, biallelic autosomal, loss of function) PMID:17187068
- HCCS: HCCS-related linear skin defects with microphthalmia (moderate, monoallelic X heterozygous, loss of function) PMID:17033964
- HCFC1: HCFC1-related intellectual developmental disorder (definitive, monoallelic X hemizygous, undetermined) PMID:1870093; HCFC1-related cobalamin disorder (definitive, monoallelic X hemizygous, loss of function) PMID:24011988
- HCN1: HCN1-related epileptic encephalopathy, early infantile (definitive, monoallelic autosomal, undetermined) PMID:24747641
- HDAC3: HDAC3-related neurodevelopmental disorder (moderate, monoallelic autosomal, loss of function) PMID:39047730
- HDAC4 (histone deacetylase 4): HDAC4-related intellectual developmental disorder (strong, monoallelic autosomal, undetermined) PMID:20691407
- HDAC8: HDAC8-related Cornelia de Lange syndrome (definitive, monoallelic X hemizygous, loss of function) PMID:22885700; HDAC8-related Cornelia de Lange syndrome (definitive, monoallelic X heterozygous, loss of function) PMID:22885700
- HEATR5B: HEATR5B-related pontocerebellar hypoplasia (limited, biallelic autosomal, loss of function) PMID:33824466
- HECTD1: HECTD1-related neurodevelopmental disorder (limited, monoallelic autosomal, loss of function) PMID:38451291
- HECTD4: HECTD4-related neurodevelopmental disorder with seizures, hypotonia, spasticity, and agenesis of the corpus callosum (moderate, biallelic autosomal, undetermined) PMID:36401616
- HECW2: HECW2-related neurodevelopmental disorder (monoallelic) (definitive, monoallelic autosomal, undetermined) PMID:27334371; HECW2-related neurodevelopmental disorder (biallelic) (limited, biallelic autosomal, undetermined) PMID:35487419
- HERC1 (HECT and RLD domain containing E3 ubiquitin protein ligase family member 1): HERC1-related macrocephaly, dysmorphic facies, and psychomotor retardation (definitive, biallelic autosomal, loss of function) PMID:26138117
- HERC2 (HECT and RLD domain containing E3 ubiquitin protein ligase 2): HERC2-related neurodevelopmental disorder (strong, biallelic autosomal, loss of function) PMID:23065719
- HESX1: HESX1-related septooptic dysplasia (strong, biallelic autosomal, loss of function) PMID:14561704; HESX1-related combined pituitary hormone deficiency (strong, monoallelic autosomal, loss of function) PMID:14561704
- HEXA: HEXA-related GM2-gangliosidosis (definitive, biallelic autosomal, loss of function) PMID:1301190
- HEXB: HEXB-related GM2-gangliosidosis (definitive, biallelic autosomal, loss of function) PMID:10724
- HGSNAT: HGSNAT-related mucopolysaccharidosis type IIIC (definitive, biallelic autosomal, loss of function) PMID:16960811
- HIBCH: HIBCH-related 3-hydroxyisobutryl-CoA hydrolase deficiency (definitive, biallelic autosomal, loss of function) PMID:7122152
- HINT1: HINT1-related neuromyotonia and axonal neuropathy (definitive, biallelic autosomal, loss of function) PMID:22961002
- HIRA: HIRA-related neurodevelopmental disorder (limited, monoallelic autosomal, loss of function) PMID:33417013
- HIVEP2: HIVEP2-related syndromic developmental delay with intellectual disability with or without microcephaly (definitive, monoallelic autosomal, loss of function) PMID:26153216
- HK1: HK1-related neurodevelopmental disorder with visual defects and brain anomalies (strong, monoallelic autosomal, undetermined non-loss-of-function) PMID:30778173
- HLCS: HLCS-related holocarboxylase synthetase deficiency (definitive, biallelic autosomal, loss of function) PMID:11735028
- HMGA2: HMGA2-related Silver-Russell-like syndrome (strong, monoallelic autosomal, loss of function) PMID:21803798
- HMGB1: HMGB1-related intellectual disability (limited, monoallelic autosomal, undetermined) PMID:34164801; HMGB1-related brachyphalangy, polydactyly and tibial aplasia syndrome (moderate, monoallelic autosomal, undetermined) PMID:36755093
- HMGB3: HMGB3-related colobomatous microphthalmia, microcephaly, intellectual disability, and short stature (limited, monoallelic X hemizygous, loss of function) PMID:24993872
- HMGCL (3-hydroxy-3-methylglutaryl-CoA lyase): HMGCL-related 3-hydroxy-3-methylglutaryl-CoA lyase deficiency (definitive, biallelic autosomal, loss of function) PMID:11129331
- HMGCR: HMGCR-related limb-girdle muscular dystrophy (moderate, biallelic autosomal, loss of function) PMID:36745799
- HMGCS2 (3-hydroxy-3-methylglutaryl-CoA synthase 2): HMGCS2-related 3-hydroxy-3-methylglutaryl-CoA synthase 2 deficiency (definitive, biallelic autosomal, undetermined) PMID:11228257
- HMX1: HMX1-related oculoauricular syndrome (definitive, biallelic autosomal, loss of function) PMID:18423520
- HNF1B: HNF1B-related renal cysts and diabetes syndrome (definitive, monoallelic autosomal, loss of function) PMID:10484768
- HNF4A: HNF4A-related maturity-onset diabetes of the young (MODY) (definitive, monoallelic autosomal, loss of function) PMID:17407387; HNF4A-related atypical Fanconi syndrome with maturity-onset diabetes of the young (MODY) (strong, monoallelic autosomal, undetermined) PMID:24285859
- HNRNPA2B1: HNRNPA2B1-related early-onset oculopharyngeal muscular dystrophy (strong, monoallelic autosomal, undetermined) PMID:35484142
- HNRNPD: HNRNPD-related developmental disorder (moderate, monoallelic autosomal, loss of function) PMID:33057194
- HNRNPH1: HNRNPH1-related neurodevelopmental disorder (strong, monoallelic autosomal, loss of function) PMID:29938792
- HNRNPH2: HNRNPH2-related neurodevelopmental disorder (strong, monoallelic X heterozygous, undetermined) PMID:27545675
- HNRNPK: HNRNPK-related Au-Kline syndrome (definitive, monoallelic autosomal, loss of function) PMID:29904177
- HNRNPR: HNRNPR-related intellectual disability (definitive, monoallelic autosomal, loss of function) PMID:31079900
- HNRNPU: HNRNPU-related epileptic encephalopathy (definitive, monoallelic autosomal, loss of function) PMID:23934111
- HOXA1: HOXA1-related Bosley-Salih-Alorainy syndrome (definitive, biallelic autosomal, loss of function) PMID:16155570
- HOXA11: HOXA11-related radioulnar synostosis with amegakaryocytic thrombocytopenia (limited, monoallelic autosomal, loss of function) PMID:26581901
- HOXA13: HOXA13-related hand-foot-genital syndrome (definitive, monoallelic autosomal, loss of function) PMID:10839976
- HOXB1: HOXB1-related facial paresis, congenital (strong, biallelic autosomal, undetermined) PMID:22770981
- HOXC13: HOXC13-related pure hair and nail ectodermal dysplasia (definitive, biallelic autosomal, loss of function) PMID:23063621
- HOXD13: HOXD13-related brachydactyly-syndactyly syndrome (definitive, monoallelic autosomal, undetermined) PMID:12414828
- HPD: HPD-related hawkinsinuria (strong, monoallelic autosomal, dominant negative) PMID:11073718; HPD-related tyrosinemia (strong, biallelic autosomal, loss of function) PMID:10942115
- HPDL: HPDL-related neurodegenerative disease (strong, biallelic autosomal, loss of function) PMID:32707086
- HPGD: HPGD-related cranioosteoarthropathy (definitive, biallelic autosomal, loss of function) PMID:19568269
- HPRT1: HPRT1-related Lesch-Nyhan syndrome (definitive, monoallelic X hemizygous, loss of function) PMID:20544509
- HPS1: HPS1-related Hermansky-Pudlak syndrome (definitive, biallelic autosomal, loss of function) PMID:10631210
- HPSE2: HPSE2-related urofacial syndrome (definitive, biallelic autosomal, loss of function) PMID:11446407
- HR: HR-related alopecia universalis congenita (moderate, biallelic autosomal, undetermined) PMID:10777357; HR-related atrichia with papular lesions (definitive, biallelic autosomal, loss of function) PMID:10051399
- HRAS: HRAS-related Costello syndrome (definitive, monoallelic autosomal, gain of function) PMID:16170316; HRAS-related congenital myopathy with excess of muscle spindles (definitive, monoallelic autosomal, gain of function) PMID:16170316
- HS2ST1: HS2ST1-related developmental disorder (strong, biallelic autosomal, loss of function) PMID:33159882
- HSD17B10: HSD17B10-related mitochondrial disease (definitive, monoallelic X hemizygous, undetermined) PMID:10521307
- HSD17B4: HSD17B4-related D-bifunctional protein deficiency (definitive, biallelic autosomal, loss of function) PMID:10400999
- HSD3B7: HSD3B7-related bile acid synthesis defect, congenital (definitive, biallelic autosomal, loss of function) PMID:11067870
- HSF4: HSF4-related cataract (monoallelic) (definitive, monoallelic autosomal, undetermined) PMID:12089525
- HSPD1: HSPD1-related leukodystrophy hypomyelinating (strong, biallelic autosomal, loss of function) PMID:18571143
- HSPG2: HSPG2-related dyssegmental dysplasia, Silverman-Handmaker type (definitive, biallelic autosomal, loss of function) PMID:11101850
- HTRA2: HTRA2-related early-onset mitochondrial syndrome associated with 3-methylglutaconic aciduria (strong, biallelic autosomal, loss of function) PMID:27696117
- HUWE1: HUWE1-related syndromic intellectual developmental disorder, Turner type (definitive, monoallelic X heterozygous, undetermined) PMID:18252223
- HYAL1: HYAL1-related mucopolysaccharidosis (definitive, biallelic autosomal, loss of function) PMID:8793927
- HYAL2: HYAL2-related syndrome with cleft lip and palate and congenital cardiac anomalies (strong, biallelic autosomal, undetermined) PMID:28081210
- HYCC1: HYCC1-related leukodystrophy, hypomyelinating (definitive, biallelic autosomal, loss of function) PMID:16951682
- HYDIN: HYDIN-related primary ciliary dyskinesia (definitive, biallelic autosomal, loss of function) PMID:14985390
- HYLS1 (HYLS1 centriolar and ciliogenesis associated): HYLS1-related hydrolethalus syndrome (definitive, biallelic autosomal, undetermined) PMID:15843405
- IARS1: IARS1-related growth retardation with prenatal onset, intellectual disability, muscular hypotonia, and infantile hepatopathy (strong, biallelic autosomal, loss of function) PMID:27426735
- IARS2 (isoleucyl-tRNA synthetase 2, mitochondrial): IARS2-related cataracts, growth hormone deficiency, sensory neuropathy, sensorineural hearing loss, and skeletal dysplasia (strong, biallelic autosomal, loss of function) PMID:25130867
- IDS: IDS-related mucopolysaccharidosis (definitive, monoallelic X hemizygous, loss of function) PMID:12794697
- IDUA: IDUA-related mucopolysaccharidosis (definitive, biallelic autosomal, loss of function) PMID:10466419
- IER3IP1: IER3IP1-related microcephaly with simplified gyral pattern, epilepsy, and neonatal diabetes (strong, biallelic autosomal, undetermined) PMID:21835305
- IFIH1: IFIH1-related Aicardi-Goutieres syndrome (definitive, monoallelic autosomal, undetermined) PMID:24686847; IFIH1-related Singleton-Merten syndrome (strong, monoallelic autosomal, gain of function) PMID:25620204
- IFITM5: IFITM5-related osteogenesis imperfecta (definitive, monoallelic autosomal, undetermined) PMID:22863190
- IFT122 (intraflagellar transport 122): IFT122-related cranioectodermal dysplasia (definitive, biallelic autosomal, loss of function) PMID:17022080
- IFT140 (intraflagellar transport 140): IFT140-related short-rib thoracic dysplasia with or without polydactyly (definitive, biallelic autosomal, loss of function) PMID:22503633
- IFT172: IFT172-related short-rib thoracic dysplasia with or without polydactyly (definitive, biallelic autosomal, loss of function) PMID:24140113
- IFT43: IFT43-related cranioectodermal dysplasia (limited, biallelic autosomal, loss of function) PMID:21378380
- IFT74: IFT74-related ciliopathy (definitive, biallelic autosomal, loss of function) PMID:27486776
- IFT80: IFT80-related asphyxiating thoracic dystrophy (definitive, biallelic autosomal, undetermined) PMID:17468754
- IGBP1: IGBP1-related agenesis of the corpus callosum with intellectual developmental disorder-ocular coloboma-micrognathia (limited, monoallelic X hemizygous, undetermined) PMID:23871722
- IGF1: IGF1-related insulin-like growth factor I deficiency (definitive, biallelic autosomal, loss of function) PMID:14684690
- IGF1R: IGF1R-related insulin-like growth factor I, resistance to (definitive, biallelic autosomal, loss of function) PMID:14657428; IGF1R-related insulin-like growth factor I, resistance to (definitive, monoallelic autosomal, loss of function) PMID:14657428
- IGF2 (insulin like growth factor 2): IGF2-related Silver-Russell syndrome (definitive, monoallelic autosomal, loss of function) PMID:26154720; IGF2-related Beckwith-Wiedemann syndrome (definitive, monoallelic autosomal, gain of function)
- IGFBP7: IGFBP7-related retinal arterial macroaneurysm with supravalvular pulmonic stenosis (strong, biallelic autosomal, loss of function) PMID:12441727
- IGHMBP2: IGHMBP2-related spinal muscular atrophy with respiratory distress (definitive, biallelic autosomal, loss of function) PMID:11528396
- IGSF1: IGSF1-related central hypothyroidism and testicular enlargement (definitive, monoallelic X hemizygous, loss of function) PMID:23143598
- IHH: IHH-related brachydactyly (definitive, monoallelic autosomal, undetermined) PMID:11455389; IHH-related acrocapitofemoral dysplasia (definitive, biallelic autosomal, undetermined) PMID:12632327

Panel: G2P DD panel
